Organism: Xenopus tropicalis
Source: Alliance of Genome Resources disease annotations
Evidence codes: IEA electronic annotation

Associated genes (1):
- sin3a (SIN3 transcription regulator family member A): implicated via orthology, IEA based on SIN3A (Hsa)

Disease: chromosome 15q24 deletion syndrome
A chromosomal deletion syndrome that is characterized by dysmorphic facial features, intellectual disability and seizure, has material basis in autosomal dominant inheritance of mutation in the SIN3A gene causing partial deletion of the long arm of chromosome 15.
Identifier: DOID:0060395
Synonyms: 15q24 deletion; 15q24 microdeletion; 15q24 microdeletion syndrome; interstitial deletion of chromosome 15q24; SIN3A-related condition; SIN3A-related intellectual disability syndrome
Parent terms: is a autosomal dominant disease; is a chromosomal deletion syndrome; is a intellectual disability
